Herpailurus yagouaroundi: curated Gene Ontology annotations
Source: UniProt-GOA
Evidence codes: ISS sequence or structural similarity

plasma membrane (cellular component, GO:0005886)
- MC1R (Melanocyte-stimulating hormone receptor): located in, ISS
